PRDM2 (PR/SET domain 2)
Homo sapiens, ChEA3 tissue library, ovary

Content: genes co-expressed with the factor in samples of this tissue

Co-expressed genes (300):
SPEN, HIVEP1, KMT2E, MARF1, EP300, PRRC2C, NIPBL, HELZ, BPTF, USP48, PIAS1, KIF1B, EIF4G3, UTRN, IGHV3-35, VPS13D, KMT2C, KMT2A, RPRD2, ASH1L, GOLGB1, ITSN2, MUC16, NF1, EPB41,
DICER1, RNF38, ERCC6, BICRAL, MYCBP2, ARHGEF5, AKAP9, MTRNR2L12, AKAP11, BRD10, RALGAPB, GATAD2B, FKBP1AP2, EFCAB14, PDS5B, PRR14L, AFF1, WDFY3, SP110, AC018865.11, TRIM60P14, OTUD4, NCOA1, JMJD1C, DOCK9,
TJP1, POU2F1, CDC42BPA, TRBV7-8, MTCL2, OR5P2, LRRFIP1, PLEKHG1, CD3E, CNTRL, XRN1, RSF1, RP11-301M17.2, FILIP1, RP1-81D8.4, KDM5B, IGLC3, TRIP11, TNRC6B, IGKJ5, IGLC1, PER3, ATOSA, BMPR2, STAG1,
USP34, SPG11, NUTM2HP, BOD1L1, TMEM131, OR2AJ1, CEP95, USP54, ATXN7, PROSER1, SCAF4, CWF19L2, SOX30, IGHV3-36, DSC3, BANK1, UBE4B, ARID4B, NFIB, CCDC162P, SYNJ1, PUM1, HERC1, TRDJ2, TRAJ12,
AAK1, SMG1, TOP2B, MAGEC1, TRAV12-1, DTNA, OR13H1, VPS13C, TRAJ22, GPR33, CHD2, ZFP3, CEP104, VWC2, DDI2, GOLGA4, RP11-17M15.4, RFX7, USF3, QSER1, CD200R1L, NEO1, PHACTR4, KRTAP15-1, OR7A10,
TRAV41, RP11-578C11.2, TAB2, TM9SF4, CTNND1, CCR2, CHD6, RESP18, ATRX, ABCA1, IFNAR1, BSPH1, IGKV2-18, WDR7, CYP2A13, RB1, KIF16B, IGKC, LRRCC1, FAM120B, SLC17A8, C7orf33, RAP1A, AGO1, RP11-366M4.11,
PHF14, ZNF859P, LRRC7, ITGB1P1, ZFC3H1, PSME4, RP11-170L3.6, TRGV10, BLTP1, C1orf185, KIAA1671, LIM2, INO80D, KIR2DL3, CENPF, KIAA1217, RP11-351E7.2, ZNF292, GTF2I, SUPT20H, GTF2IP4, RP11-252P18.1, MTCYBP3, IL17RB, ARID4A,
RAD50, ASXL2, HEPACAM2, TAF1, IGLV2-11, CLHC1, UACA, POGZ, IGKV3-20, DHRS4L1, RP11-351I24.3, CASQ1, TRAJ56, TRDJ3, RP11-400K9.2, IGLV2-14, ELF1, GPR174, TRAV35, RP11-803B1.2, MED13, WFDC2, TMEM202, AC006115.6, SMG1P3,
OR8H2, SSX8P, HTR1E, ZNF519P3, RP11-454P7.1, CNOT6L, TRAJ6, BMS1P12, ULK4, RANBP2, IGHV1OR16-4, TRAV5, TRAV8-2, DNAJC13, IGLC2, OR10G2, PLAGL2, GSAP, ELK4, SOS1, OR4P1P, PHF3, TRAJ26, INTS4, SRRM1,
TENT5D, TAX1BP1, RP11-313C15.2, TRAV16, MRRFP1, TRBV25OR9-2, CENPC, IGKJ2, TRANK1, POM121L2, OR7E160P, AC005488.11, SCNN1A, SCAPER, AC002075.3, ARID2, TRPC6P1, PDE4DIP, RP11-254B13.4, ANKHD1, MBNL2, VPS13B, TOX, NFATC2, ZMYM4,
PLAG1, HBG1, IGKJ4, OR7E37P, NXPE2, MTOR, GCC2, OR4A13P, OR2L6P, ETV6, LAMTOR5P1, LINC00328-2P, SCN3A, KIF2A, NSD1, OR4C4P, SULT6B1, TRGJP1, CFTRP3, ARID5B, SUSD6, MSL2, FCRL1, MED23, CEP350,
TPR, OR7E1P, HIVEP2, CH17-132F21.4, NF1P9, FILIP1L, RP11-812E19.5, SPDYE16, GS1-388B5.3, OR6C65, GZMK, PARD3B, ZNG1A, OR8G2P, IFNA21, OR4C48P, MAGI1, IGHV3OR16-11, SLC5A4, IPCEF1, C5orf47, ATF7IP, CEP63, OR6M2P, IKZF1
